Dentinogenesis imperfecta 1
Homo sapiens, Enrichr library Rare Diseases GeneRIF Gene Lists

Set type: genes associated with a disease
Resource: https://www.ncbi.nlm.nih.gov/gene/about-generif

Genes (14):
BMP1, COL1A1, COL1A2, DMP1, DSPP, FKBP10, IFITM5, MEPE, PAX9, SEC24D, SPP1, TMEM38B, VDR, WNT1
